Organism: Dictyostelium discoideum
Source: Gene Ontology annotations
Aspect: molecular function
Evidence codes: ISS sequence or structural similarity

Genes annotated directly (1):
- DDB_G0270028 (aldehyde dehydrogenase): enables, ISS

GO term: anthranilate synthase activity
Catalysis of the reaction: chorismate + L-glutamine = anthranilate + pyruvate + L-glutamate.
Identifier: GO:0004049
Parent terms: is a oxo-acid-lyase activity
